Organism: Caenorhabditis elegans
Source: Alliance of Genome Resources disease annotations
Evidence codes: IEA electronic annotation

Associated genes (37):
- srp-6 (Serpin domain-containing protein): implicated via orthology, IEA based on Serpinf2 (Rno)
- zmp-5 (Peptidase metallopeptidase domain-containing protein): marker via orthology, IEA based on Mmp2 (Rno)
- cyp-13A12 (Cytochrome P450): implicated via orthology, IEA based on Tbxas1 (Rno)
- cpr-4 (Cathepsin B-like cysteine proteinase 4): marker via orthology, IEA based on Ctsb (Rno)
- cpr-2 (Peptidase C1A papain C-terminal domain-containing protein): marker via orthology, IEA based on Ctsb (Rno)
- cyp-13A5 (Putative cytochrome P450 CYP13A5): implicated via orthology, IEA based on Tbxas1 (Rno)
- W07B8.4 (Peptidase C1A papain C-terminal domain-containing protein): marker via orthology, IEA based on Ctsb (Rno)
- cyp-13A10 (Putative cytochrome P450 CYP13A10): implicated via orthology, IEA based on Tbxas1 (Rno)
- cpr-9 (Peptidase C1A papain C-terminal domain-containing protein): marker via orthology, IEA based on Ctsb (Rno)
- cpr-1 (Gut-specific cysteine proteinase): marker via orthology, IEA based on Ctsb (Rno)
- bec-1 (Beclin homolog): marker via orthology, IEA based on Becn1 (Rno)
- cyp-13A2 (Putative cytochrome P450 CYP13A2): implicated via orthology, IEA based on Tbxas1 (Rno)
- srp-8 (Serpin domain-containing protein): implicated via orthology, IEA based on Serpinf2 (Rno) | marker via orthology, IEA based on SERPINE1 (Hsa)
- srp-2 (Serpin domain-containing protein): marker via orthology, IEA based on SERPINE1 (Hsa); IEA based on Serpine1 (Rno) | implicated via orthology, IEA based on Serpinf2 (Rno)
- cpr-8 (Peptidase C1A papain C-terminal domain-containing protein): marker via orthology, IEA based on Ctsb (Rno)
- mif-1 (L-dopachrome isomerase): implicated via orthology, IEA based on Mif (Rno)
- cyp-13A8 (Putative cytochrome P450 CYP13A8): implicated via orthology, IEA based on Tbxas1 (Rno)
- ced-3 (Cell death protein 3 subunit p17): marker via orthology, IEA based on Casp3 (Rno)
- bir-1 (Chromosomal passenger complex protein bir-1): marker via orthology, IEA based on Birc5 (Rno)
- cyp-13A7 (Putative cytochrome P450 CYP13A7): implicated via orthology, IEA based on Tbxas1 (Rno)
- tol-1 (TIR domain-containing protein): marker via orthology, IEA based on Tlr4 (Rno)
- F32H5.1 (Peptidase C1A papain C-terminal domain-containing protein): marker via orthology, IEA based on Ctsb (Rno)
- cyp-13A6 (Putative cytochrome P450 CYP13A6): implicated via orthology, IEA based on Tbxas1 (Rno)
- tkr-2 (G-protein coupled receptors family 1 profile domain-containing protein): marker via orthology, IEA based on Tacr1 (Rno)
- cyp-13A4 (Putative cytochrome P450 CYP13A4): implicated via orthology, IEA based on Tbxas1 (Rno)
- argn-1 (Arginase): implicated via orthology, IEA based on Arg1 (Rno)
- srp-7 (Serpin domain-containing protein): implicated via orthology, IEA based on Serpinf2 (Rno)
- cpr-5 (Cathepsin B-like cysteine proteinase 5): marker via orthology, IEA based on Ctsb (Rno)
- cyp-25A2 (Cytochrome P450): implicated via orthology, IEA based on Tbxas1 (Rno)
- cyp-13B1 (Putative cytochrome P450 cyp-13B1): implicated via orthology, IEA based on Tbxas1 (Rno)
- cyp-13A11 (Cytochrome P450): implicated via orthology, IEA based on Tbxas1 (Rno)
- cyp-13B2 (Cytochrome P450): implicated via orthology, IEA based on Tbxas1 (Rno)
- bir-2 (Baculoviral IAP repeat-containing protein bir-2): marker via orthology, IEA based on Birc5 (Rno)
- cpr-6 (Cathepsin B-like cysteine proteinase 6): marker via orthology, IEA based on Ctsb (Rno)
- cyp-13A3 (Putative cytochrome P450 CYP13A3): implicated via orthology, IEA based on Tbxas1 (Rno)
- cyp-13A1 (Putative cytochrome P450 CYP13A1): implicated via orthology, IEA based on Tbxas1 (Rno)
- cpr-3 (Cathepsin B-like cysteine proteinase 3): marker via orthology, IEA based on Ctsb (Rno)

Disease: acute necrotizing pancreatitis
An acute pancreatitis that is characterized by one or more areas of necrosis in the pancreas with varying degree of involvement of the surrounding tissues or organ systems.
Identifier: DOID:0080998
Synonyms: necrotizing pancreatitis
Parent terms: is a acute pancreatitis
